nuclear type mitochondrial complex I deficiency 35
Mus musculus, Alliance of Genome Resources disease annotations

A nuclear type mitochondrial complex I deficiency that has material basis in homozygous or compound heterozygous mutation in the NDUFB10 gene on chromosome 16p13.3.

Identifier: DOID:0112139
Synonyms: MC1DN35; MITOCHONDRIAL COMPLEX 1 DEFICIENCY, NUCLEAR TYPE 35; NDUFB10-related condition
Parent terms: is a autosomal recessive disease; is a nuclear type mitochondrial complex I deficiency
Evidence codes: IEA electronic annotation

Associated genes (1):
- Ndufb10 (NADH:ubiquinone oxidoreductase subunit B10): implicated via orthology, IEA based on NDUFB10 (Hsa)
